Organism: Homo sapiens
Source: Harmonizome dataset DepMap CRISPR Gene Dependency
Set type: cell line
Association: gene-cell line associations by sensitivity of cell line to gene knockdown
Measurement: relative cell proliferation

Genes (2376):
CASP8, SLC30A2, ANGPT4, C19orf84, KRTAP21-3, INSYN2B, MYLK4, ZNF282, ATP4B, ARHGAP20, XG, NRP1, SIGIRR, ACSS2, CCR6, GADD45A, OSBPL5, KLHL15, SLC26A3, STARD5, GYG2, DBH, SLC52A3, SCRT2, APLP2,
MUC12, DAPP1, HDAC10, HDAC9, ACSL6, RFNG, DYTN, ZNF48, POU4F3, AGAP3, ATP1A2, RNF144B, SHH, PTPRN2, PUSL1, ALB, SLC66A2, DIP2C, LEP, KCNH2, GFPT2, SPRYD7, XIAP, ANO9, TLR8,
SLURP2, ZNF517, TAS1R3, FANK1, TBXT, TFF2, PLEKHA4, SLC22A1, WWC2, TMEM255B, SAMD7, ST8SIA2, INVS, TNFSF11, FAM151A, CRABP1, DOCK8, MLPH, LMO7, TIMP2, ATPSCKMT, TENM3, SYT9, SHC2, SLC6A18,
NOD1, SLC23A1, DENND3, RNF112, GPR157, COL6A2, ZFP42, MSANTD1, PTGDR, PPP1R1C, UNC93A, EPHA2, NEU4, SMARCD3, PKP3, BID, MINAR2, JAG2, ZSCAN21, DRD4, NACAD, SLC6A19, LCE3B, IVL, KLHL29,
FHDC1, ZNF436, TOLLIP, TMEM175, SS18L1, BTK, SERPINF2, NOS3, WNT10A, GPNMB, CHRNB2, C8orf74, MNX1, SLC16A14, AOC1, POLI, PXK, LCN12, TMEM232, MKRN2OS, KCNAB2, ACOT11, RNF186, HMG20B, AFAP1,
ERRFI1, PLXNB1, MYL10, SLC38A5, KPRP, PROSER2, REDIC1, ESYT2, RPH3AL, MXRA8, GLT8D2, GIMAP6, CDK19, TMEM178B, ARHGEF16, HRH2, ABHD6, BDH1, ARSH, ABCC8, SAG, ZNF821, GUCA2B, INMT, TSPAN9,
CFI, NTRK1, SLC45A4, CYP11B1, PSCA, CYP3A7, CETN1, WDR37, ZNF783, SPP2, PNMA8B, MYL5, TNIP2, GREM2, CTSE, CDH13, CFAP46, CCDC63, KIF1A, SCGB3A1, PPP2R5A, TBC1D14, ASB2, SPMAP2, MUSK,
GRID2IP, CIMAP1A, MAP2K3, OCM2, DGKQ, LAMA5, SPSB1, BTN2A1, PRRT4, CLNK, NGB, SH3RF1, CCDC166, PLXNB3, DES, MUL1, LRRTM2, PROM2, PLXNA2, KCNA1, CHD5, TCF15, GPR153, PLEKHG4B, IFI6,
SLC26A5, MUC22, CCDC80, GIMAP2, OPN1LW, BTNL3, RYR3, CES3, FCRL6, CHD6, CTAG2, SCEL, ASB12, TTC34, LFNG, C12orf75, CLSTN1, CRYBA2, TTC29, PTPRN, XDH, MT4, BRINP1, DLGAP2, TNFRSF10D,
AMELX, GPR160, CHPF2, NPY1R, KLHL24, MEGF8, SLC8B1, CDCA4, DRP2, RPUSD1, CHRNA2, FNIP1, PKD2L1, HTR2A, C8orf82, ABTB1, NIPAL3, TRIM56, FAM110C, LRRC14, ALPL, TIMP1, AGPAT3, GPRC5B, C8orf58,
TMEM121, WNT3, EPB41, TMEM209, MAP4K3, TSPAN32, ABHD5, C6orf120, C1orf116, SCT, STARD4, TSLP, MAFA, ZNF672, DOK7, ROS1, ST8SIA4, IQSEC3, SCUBE1, CAMTA1, MANBA, LIPK, N4BP3, RHD, IL17B,
WNT4, CHST12, LRRC10, IL1B, ZCCHC3, ELANE, IL15RA, MORN1, KRTAP19-5, RAB19, MTA1, ARMC8, ITSN2, C20orf96, LHX9, AQP5, GRIA3, ZNF746, LAMB3, TNFAIP1, LRRC24, TRIM22, KLHDC7A, TARS3, PAG1,
MGAT4B, ADGRG5, TMEM184A, ARAF, UBASH3A, MMRN2, NAGS, TAAR8, PRIMA1, FUT2, SH3BP2, ANKK1, SYTL1, C16orf89, SEMA4A, TAS2R13, SLC35F3, GAS6, CD40LG, ASAP3, B4GALNT3, CBLC, RSPO3, IQCE, LAMP1,
TMPRSS2, CCDC185, CELA2A, MAN2A2, EEF2K, IFFO2, ZNF7, TMC3, BDNF, THAP8, ICA1, EXOC6, NUDT2, D2HGDH, PRF1, CHRNA9, POFUT2, CLEC6A, RFX2, NTF4, HECTD2, SCNN1D, GNAS, SRXN1, CLUL1,
SLC33A2, CCDC68, ACTG2, TMEM278, CELA3B, PGCKA1, FOXI1, EPHB4, MCOLN2, GRTP1, ZCCHC13, PIDD1, FGFRL1, ARMCX4, ACAP3, GPSM1, CREB3L2, PIWIL2, SERPINB10, FLNC, RNF44, DRC9, SLC66A1, CLPTM1L, CDR2L,
TMPRSS7, SDK1, TPP1, GNMT, RORC, FOXO1, SH3TC1, TMEM63B, SPATC1L, ZKSCAN3, OGFRL1, SIDT1, HTR3B, PVALB, GPR25, CLDN1, ROBO3, SPATA32, TAS2R5, SCNN1A, DNAAF6, NPHP4, PRR35, APH1B, B4GALNT2,
CSN3, GPR78, MICALL2, ANKRD2, SLC25A35, ADH1B, FUT7, UGT2A3, NAV3, NKX6-1, PCDH8, ADAMTS16, P2RY2, ASGR2, BTBD16, VSTM2B, ZNF696, LIN28A, SLC8A2, DOCK4, PIM2, CYTL1, RGCC, LNX1, WDR31,
AFF1, KIAA0930, REEP3, HTR6, ADI1, TAS2R7, RNF34, ABHD16B, STARD6, SNPH, WASF1, PGBD1, IFITM5, C21orf58, CFHR3, DKKL1, MYZAP, CCN4, DIP2A, AMH, CDCP1, MYOF, MTCL1, ACP7, IHH,
HLF, C15orf62, PRKAG3, PAPOLG, UGT3A1, AGRN, H6PD, WDR27, REEP4, PDE6H, ADIPOR2, FUZ, FABP2, SLC28A1, CLDN4, TMEM37, MC3R, TPD52L3, MC1R, PTCHD4, ANKRD13D, UCP1, BHLHA9, C1QTNF7, SAXO5,
CPLANE1, RGN, ZNF589, MANEAL, NLRP1, TMEM145, HLA-DPB1, SFTPA2, STOML3, IFT20, HOXA3, CAMK2B, PYCR3, GNB5, POLN, OSTM1, GZMM, GAREM2, TP73, ZNF512B, RBBP8NL, PHYKPL, TCF12, BRMS1L, CELF6,
FOXQ1, CYP2W1, IKZF2, VANGL2, BET1L, TAS2R38, SCAMP5, HCK, ENGASE, CSTA, RHOV, CACNA1B, PPP1R16A, A4GALT, PHF10, NEURL1, HLA-DOA, BOK, PAQR5, CBY3, TMUB1, SH3KBP1, FBXL16, GALNT15, ZNF786,
NDRG3, TMEM79, PMAIP1, S100A5, ANKRD34B, JPH3, NPR1, PALS2, RSPO1, DTX1, VWA1, PPP1R3F, AGPAT1, THBS2, ZNF670, GRP, PDE2A, FBXO45, CYP2A6, DYDC1, RNF224, PTPRZ1, PIGN, ITGAL, FSCN3,
NMUR1, SLC36A3, SLC47A1, HSPB2, TMEM31, DHTKD1, GPR55, POU2AF1, ADAMTS12, PRSS16, ACSM5, NPBWR2, ZBTB22, TBX21, ZNF214, TSC22D4, COL9A3, FOXJ1, ACTL6B, MROH1, CORO2B, PRSS53, DDIT4L, SLC39A2, COL4A2,
FAM110A, CSMD3, PADI4, PRCP, GALNT11, CARD9, C1orf94, METTL26, EVC2, CALY, MASP1, PTPRG, GML, UBE2Q2, SERPINB12, ZNF791, GAL3ST2, SLC26A8, PKD1L1, SLC12A8, REXO1, STK25, NKD2, FOXH1, CEP104,
PGF, PDCD1LG2, IFNAR1, SOX30, KRTAP10-5, ADAM19, KLHL32, GPR20, NEB, S100G, FGFR4, KLC3, MST1R, ZNF140, IZUMO3, BEND5, NREP, FGFR3, KLHL30, ARPP21, P2RX2, UCK2, FGF7, SLC17A2, PTF1A,
IRF7, STRADB, PKDCC, PPEF1, EBF1, SPNS3, ZNF532, DIPK1C, DBN1, RALGDS, PACS2, HTR1D, NLRP14, TNK2, THAP3, BEX4, KAT2B, HSPB7, C3orf80, SLC38A8, MAP3K4, TIA1, ERC1, CST11, MYMK,
SERPINC1, LIM2, NAPRT, CPB1, MMP23B, ADGRL1, HPF1, CRIP2, VPS9D1, HES3, KLHL12, ADGRB2, TEX15, RETNLB, GPR32, RNASE11, CNOT4, ZIC1, PROZ, RTN4RL2, PLP2, SACK1F, VDR, IFT81, CREB3L4,
BRWD1, KCNV2, TOMM5, PDLIM2, RASD2, MAP2, DSEL, ATP2B3, KIRREL1, SOHLH1, LRRC46, RASSF7, GLB1L, FHOD1, ZFYVE28, CARD14, CACNG8, IQCF6, RBP5, CCDC27, TMCO4, DIO3, SALL3, NCMAP, SLC1A5,
RRAS, GRINA, LATS2, ESPNL, DRAXIN, LEFTY2, UNCX, CCL24, ALS2, CST1, FAM174A, IGFBPL1, DXO, PASK, PACC1, IL22RA1, SLC2A9, ZNF251, UVSSA, SFT2D3, TRIM26, HEPH, DENND2A, ADAMTS14, FLT4,
NDN, NUDT14, DVL1, FSCN1, PAX5, YOD1, REEP2, EXOC3L4, SPMIP4, CASTOR2, ALDH1A3, SNORC, GZMB, SCARA3, VWA2, PCDHA12, LY6K, RPS6KA5, LAMA1, OXNAD1, TRIM52, KRT71, GJA8, UBXN1, NR1I3,
ENPP6, PAQR9, EBLN2, ENO2, AGBL3, SPEG, NFIA, CHRNA10, WNT5B, SPMIP9, GIPC1, SH3GL1, EYA3, RNF223, RAPGEF4, UBR1, MIB2, HMBOX1, DUSP28, CERS1, STBD1, TNFRSF25, RAD51AP1, SAMD11, STK10,
NFKB1, TG, MFHAS1, CLSTN3, PDZD7, CD300LD, ELAC1, FBXO7, ITGAE, VSTM2L, EN2, PRR14L, LIMD1, BMAL1, MOGAT2, CBX6, ZIC3, NINJ2, GPIHBP1, PCP4L1, EEF1D, OTC, P2RY11, CIMAP2, VXN,
KRT15, PRTN3, ELFN1, BTRC, GDF5, GALNT14, RAB17, ART5, SULT2B1, CPM, LANCL3, COL2A1, ZNF84, ANKZF1, COL6A3, AMN, CCDC149, SPATA21, CDHR2, EMC10, KRT77, CCND2, PFKL, TMPRSS9, ASIC3,
NR3C2, VWF, SECTM1, PCDHA13, IL17RC, PSEN2, PIM3, SLC52A2, ZNF329, MRC1, CTSG, GP9, PIWIL1, ZNF692, KRTAP16-1, MMP28, FGFBP2, RCSD1, FXYD3, TLN2, VRK2, DENND10, HMX2, GLIS3, GBP1,
ATF7, LMOD2, FAHD1, SOX21, C11orf58, ZNF396, NBL1, PEAR1, TMEM92, CCR9, TNFRSF14, SYCE1, TMBIM1, SEMA4C, PKLR, DCLRE1A, MGMT, AFF3, TSPAN14, TRIM29, SSMEM1, CNFN, PTPRU, MAPK7, SMG9,
MBP, KDM3B, FCGR2A, GDPGP1, ALS2CL, MTAP, C10orf88, UCN3, TIAM2, SLC35E2B, SNCB, TRIM72, EBLN1, PCED1A, SLC25A2, OLIG3, TOP1MT, TRIM41, CHD2, BCL2, NPAS1, BCAT1, PBXIP1, DGKA, AVPR1B,
ACR, FASTK, IGF1, P2RX3, PIK3CG, KCNN2, STUM, ANKRD29, ARHGAP30, SLC12A7, FOXB1, PPP1R18, CLDN5, GPRIN1, MCTS1, FTCD, PIK3CD, ESPN, ARHGAP4, ZDHHC1, TNK1, RBP1, DIPK1B, TRANK1, DUSP29,
IL9R, ASB17, CCR8, DOCK3, GSN, CD86, ANKRD13A, ADD1, FER, LYPD2, IQCN, LCN2, PDLIM5, DNAAF19, MPPED1, ACVR1B, FHIP1A, INF2, ATP5IF1, DNAJB8, MAP1LC3B2, CASKIN1, METRNL, SLFN5, HEPACAM,
AP1S2, DEAF1, SELENOO, C1orf216, ITPRIPL2, SORCS1, KNDC1, SCRT1, PGAP3, TXNDC2, SPINK4, MIEF1, DERL3, MEST, UBE4A, SEMA6B, SLC27A1, IL17C, GNGT1, TRAPPC14, PPP2R2C, PAIP2B, EPS15L1, COLQ, TMEM52,
NLRP3, RSPH1, SLC6A11, CD7, UMODL1, MS4A14, PHETA1, NT5C1B, GREB1, SLC10A2, GNG4, TRIM54, TMEM259, ZBED3, DCDC2, ARHGEF25, DLK1, STXBP6, FLCN, ASCL3, NEK5, ZNF280D, LCAT, KCNF1, ZNF677,
LRP1, TPSG1, FSTL5, ITFG2, RAB20, GNB3, FAM193B, MLXIPL, ZNF354C, HAND1, RETSAT, ADAD2, SLC45A1, MCRIP1, ADGRE5, NAXD, TMEM198, IL21, PILRA, PRKCQ, ENPP1, MAN1A1, RFTN2, EFCAB14, CIB3,
ADAMTS4, GSPT2, APOBR, ZNF707, OCRL, MED13, MOB1A, ALDH1L2, CBFA2T3, RNPEP, THSD7A, RIN2, MTUS2, LYZL4, LMAN1, TRIM69, ZNF385B, CELA3A, KIAA1958, POMGNT2, HMGB2, RNF208, TPRN, C11orf21, BOLA1,
GRM4, POMC, ALPI, TMEM255A, MOK, POU2AF3, SCRIB, RAB25, TRIM67, NCAN, MPHOSPH9, SNED1, NADK, CALCB, C1QTNF12, TRPV3, GLDC, BSG, DHRS7B, CORIN, CLCN1, DENND1A, MEX3B, CEND1, SYDE2,
FBXO2, NKX3-1, SAMD3, TMEM196, MORN3, PLEKHA1, ZNF554, HOXC12, CDKN1C, CLTB, C2orf72, LRRC27, TJAP1, TRIM60, PHRF1, FADS6, SMIM1, EBF3, HIC2, EDEM1, ZBTB42, TIGD5, P4HA2, SUSD6, ENPP3,
EPN1, CPN1, RGS19, PNLIP, SSX3, ATRAID, MAFK, ABCB6, KCNMB2, SSH2, MSRA, NRG2, SYP, PHLDB2, CACNA1F, GYPC, PLA2G4F, C10orf90, IKZF5, PTPDC1, CDC34, MAG, FIMP1, NAV1, DENND5A,
TMEM204, KLRC1, TGM6, TRIM3, LSM14B, TMEM234, MPO, ARPC1B, RERE, LRSAM1, FRMD1, MYO5A, EVL, EDDM3A, GNS, SMKR1, DRD2, GRIK4, UBE2J2, IPMK, FGF17, SAPCD1, CTSA, PIGG, KBTBD12,
PLGRKT, PLA2G6, EDNRB, ZNF777, EFNB1, TLR2, LRRN2, SPG7, HSPA2, PCDHGC3, AKR1D1, RAB34, MNDA, DAPK2, XKRX, LYPD4, PTN, CHFR, ENOSF1, VLDLR, IL12B, KLHL25, PTDSS2, PLEC, PTCH2,
ACOT4, TRABD, LAMC3, RAB42, PLAGL2, BGN, RNF113B, LHPP, TMCC3, PLEKHH3, ZNF683, OTUD7A, MADCAM1, DEFB132, DDX39A, TFE3, TAAR6, IRF1, SERTAD2, CXCR2, PGC, TBC1D25, STAB1, PPP1R3G, DNASE1L2,
STOML1, ATP11B, SRCIN1, MOB3C, COL7A1, MIDEAS, USP27X, GALK1, ZNF346, PLEKHN1, CKM, ARSA, ACSBG1, COTL1, IKZF4, C18orf54, ZNF789, VCF2, PRKAR1B, SPRED1, UBQLNL, TMEM179, C8orf34, SLC6A20, ZP1,
NCLN, TTBK1, GUCY1A1, AKR1C2, C8orf48, IL37, CASP6, LURAP1, HPCAL4, MAFG, THYN1, FAM114A2, RPEL1, SP6, MKNK1, KLK6, KRTAP12-4, CD164L2, SLC22A13, ACKR3, MESP1, ANKMY1, WFIKKN2, USP11, SDSL,
SLC25A1, ZC3H4, TTLL12, TCEA2, IWS1, FES, FAM131A, ATP13A4, EXD3, CCNG2, AQP9, PROP1, TLL1, BEGAIN, AVIL, SIX6, OAS3, EPS8L2, SMO, SEC31A, MAP3K6, PAM, WDR86, TMEM53, TMEM276,
FKRP, PKNOX2, TBL2, PLOD1, GPA33, MTM1, RASGEF1C, FCGRT, RHOD, SMAP1, HEPHL1, BTBD2, ZNF281, GAD2, TSPAN11, SLC29A1, ATG4B, H2BW2, TPGS1, DMRTA1, CLDN14, ZNF596, PRSS8, BTBD7, ITIH3,
DLG3, NLRP7, ELAVL2, TTC32, SYNPO2, SRPK2, CEBPE, AAMDC, PMFBP1, ZNF17, RXFP1, PLA2G4E, FLVCR1, CPN2, NRN1L, FGF5, PFN3, BPIFB4, OAS1, CLCNKA, HTRA3, ZNF155, IL12RB1, GPR101, MYO16,
DUSP23, TCAF1, NOTCH4, NPW, DMGDH, RNF212, DPCD, NEU2, HUNK, NDST1, TMPRSS13, SACK1C, LDLRAD2, DEPDC1B, SLC24A5, IREB2, ATXN2, SERPINA5, DSPP, MED16, LMAN1L, CPA5, LCN15, CD38, DNAH5,
KCNE5, HOXA2, EHMT1, WIPF3, TERT, INSL4, EPCAM, HES4, MMP16, UBE3C, CAPN15, ZNF410, PRAG1, UNK, SLC13A4, SYTL3, CREB3L1, CLPSL1, CALHM1, KCNS2, MAF1, DRC4, MAGEB16, SYN1, SCGB2A2,
GDF1, CBARP, GALNT7, MYT1, WDR91, TECPR1, GALR1, HAL, FAM170B, DEF8, LRTM2, B3GNT8, CCNL2, SLC13A2, DISP3, CD1E, SRSF12, HCN3, KLK9, IKZF1, FUNDC1, XAF1, KLK12, IGSF9B, SPHKAP,
ANKRD9, ZBTB45, C12orf57, TPD52L2, TBC1D8, NHSL3, ZNF319, AHNAK2, PANK4, ASXL3, SPHK1, NRGN, LRRC14B, GOT1, RNF43, ZAP70, CRACD, ALLC, KLHDC8A, HDAC5, CLMN, SH3BGRL2, IL36R, AK9, FAM185A,
TSNARE1, CSF3, MTHFR, COMMD5, DPYSL2, CAVIN3, ZFP41, CPOX, MAS1L, CRIP1, MEFV, SV2B, ELFN2, SIRPB1, PLXNB2, NKD1, ABCG5, PAX4, FFAR2, CCL8, GSTM5, KIAA1210, ARMCX3, CLDN6, KISS1R,
PRRC2C, PARP1, FAM234B, GJA10, INA, H4C16, AGBL1, DNHD1, FANCI, TDRD12, SPSB2, G0S2, ANPEP, DPF1, C7, KIF17, MC4R, SPEM1, CHDH, MYB, MSX2, C12orf43, KDM4E, TENT5B, OGFR,
MSMB, RALA, PIP5K1C, PCSK1N, NOX3, MPDZ, BRI3, PSME4, SPMIP8, TNFAIP2, FUT4, CD320, GIMAP5, ARTN, ANGPT2, RNF11, GALNT9, FGF18, C1QL1, STAG3, CARD10, CT47B1, XK, IDH2, ZDHHC22,
KCNK13, ADAM8, PWWP2B, ENAH, LPAR5, GKN1, ABLIM3, TBC1D22A, PIGR, ADGRB3, C5orf47, CELF4, SUSD2, EEF1A2, GAS2L3, THRAP3, CHRD, CLDN3, CACNA2D4, PRAF2, ARL5B, SMIM13, PNCK, MAPK14, RFWD3,
PQBP1, TMEM115, KLF13, LDLRAD4, DERL1, H2BC17, MYH6, SPTLC3, STK32C, FAM78B, CHRND, ABCG8, KAT2A, STYK1, ASB7, CNIH2, FAM53A, RASA3, SLC49A4, PRKN, PDPR, SDCBP2, ANTXR1, LATS1, SUPT7L,
WDR59, TRERF1, LYST, MIIP, TIMM17B, RNF26, MLANA, ZNF548, KATNAL1, FOXN1, NKAIN4, ZNF701, WDTC1, WDR17, CCDC178, NNT, LMF2, NPC1L1, PCDHA3, FBXO11, TBC1D9B, SPATA2L, MEX3C, CXCL1, AGO3,
CPED1, WWC1, SMPD2, TRIML2, SCARA5, LMBRD2, TOR4A, GIPR, PIGV, ASS1, VPREB3, LTK, FAM178B, GDPD4, MGAT4A, ZBTB3, TMEM9, TAFA1, NPM2, LAD1, CAMK2N1, CROCC, LPL, L1CAM, SLA2,
ATP2C1, CSPG4, GPX3, LCE3C, RASL10A, MALL, STK11, ITIH2, HECW2, PRRG3, RPE65, CD1B, H4C6, NAT9, UPF3A, C1QL4, TXNDC5, USF1, CIMAP1C, KCNE3, OS9, LTB4R, GJC2, GPR37L1, SYT16,
SPACDR, SPECC1, TOX2, TMEM101, GPAA1, MCUB, CATSPERQ, OTOP2, IGSF23, PEF1, PLA2G2D, APAF1, EBF4, TRIM38, VIPR2, JOSD2, CPLX2, TCEAL5, TMEM201, COMP, EEF1AKMT3, FUCA1, RHPN1, RTP2, ZFP28,
SLC45A3, IMPDH1, BTN3A2, PCDHGA11, BTBD18, TRNP1, PPARD, NEFM, S100A8, SCAI, DAB2IP, MMP19, IFNLR1, TRABD2A, PROM1, GPR50, ALDH3A1, ANHX, TAL2, PEX5, SLCO2A1, ESRRB, C8orf33, INPP5E, PYDC1,
KCNRG, TSPAN31, HOMER3, NR4A1, SKIDA1, STRC, CFP, ZNF423, GNA14, FZD3, IL20, KLHL17, TMEM144, MTO1, GNA11, NOAZFP, CLSTN2, MED23, SLC66A3, SH3BP5L, ARAP3, RAD54L2, CCR3, GFOD1, ZFHX2,
TRPV4, ZC3H7A, EDN3, FAAH, AXIN1, ABCA3, PCDHB3, TEX44, APOL5, SND1, STON2, NAB1, EPHX2, INSRR, PRDM16, BEST2, WFS1, ZCCHC24, TESC, CRABP2, PRKG2, NT5E, DGAT1, KCTD14, ACOT7,
SLC22A3, TADA2B, IGFBP2, CIDEB, DNMT3A, CNDP2, SIX5, CHRM1, NAP1L2, TMEM45A, TCEAL7, ST3GAL1, ZNF324B, SLITRK5, IDUA, FABP6, TMEM100, GPC4, STAT6, HTR1F, GPR35, LIMS2, SORCS2, CABP5, FANCD2,
PCMTD2, GLS2, CEACAM4, CDYL, CPA1, CABLES2, PHKG2, FRAT1, ARHGEF10L, ATAD3A, AICDA, AQP11, HDGF, TMLHE, FBRSL1, DCAKD, COLGALT1, SEC22A, STK24, PNRC1, FAM3A, ZNF211, GCK, SHROOM1, KCNB1,
CYP8B1, CDC42EP1, GLP2R, AMDHD2, PCSK5, LCP1, MRGPRG, KRT20, RFX3, CRYBA4, SIRT7, TMEM215, TMEM150A, BMP1, DLGAP3, SCARF1, S1PR5, CLEC10A, ARHGAP27, CHST5, AMZ1, BRIP1, VPS33B, ACP4, SULT1A1,
KIR2DL3, TMEM51, ZNF587B, NPNT, PARM1, C4orf46, PTX3, ZRANB3, CD9, NAALADL1, TSPAN17, GJB4, ACOXL, LAMB1, TMEM217, CD300C, RIT1, YIF1B, IGFN1, OSBPL8, HSPG2, ANK2, LYG2, MRFAP1L1, TNFRSF21,
IKBKG, IGFL3, DSCAML1, CNOT12, DDR2, GNL1, IFFO1, SP1, SEC22C, GYS1, CDKL1, BBS10, C1GALT1C1, C1orf52, TMEM185A, EVA1B, TRAFD1, RYR2, NBR1, TBC1D17, OLFML2B, NAT14, UGT1A1, HUS1B, DZIP1,
HOXC10, ZFP82, TLCD2, B3GNT2, PALD1, TEX264, MEGF11, CPA4, SLX4, ZNF444, AJM1, PPIP5K1, HCAR3, MLEC, SIK2, TECPR2, SPHK2, MEF2B, COL4A4, CHRNB4, MIER2, PDE1C, CRYGS, FRMD4A, CCT6B,
SH3D19, INSYN1, MAPK8, PTCRA, ABCA7, GRM2, SCYL2, PUS1, SUN1, TNFRSF4, EFHC2, MTUS1, RSPH6A, TM2D3, TEKT2, RBMS2, PYCARD, ZBTB39, UBE2T, DDR1, ANKRD13B, ZFYVE21, C1orf21, XKR8, CSF2,
XIRP1, KRTAP11-1, GCG, KCTD9, NPFFR1, NOTCH1, HECA, NFE2L3, MAGI1, ETNK2, ABHD2, ATP1B3, WDR45B, AEBP1, FADD, ZNF704, SEC11C, LRBA, ARMC6, SCARB1, CST9, CHKA, REC8, PLPPR3, LRRC38,
CYP4V2, HMOX1, C1RL, ZCCHC18, SPRY2, SUSD3, PHYHIP, PARPBP, HERC1, HTR2B, ZNF772, FYN, USP34, TSHZ1, ABCB9, WDR87, SLC2A7, HPGD, NSD3, PCDHGA2, MAN2A1, UNC119, AGPAT4, STKLD1, PTP4A3,
FANCA, IL25, FRAS1, ZMYND8, LMX1B, ZHX3, PTPRH, HTT, ZIC2, KNCN, TRPC6, MAPK4, B4GALT3, CCDC8, CCN2, ACER1, KLHL10, TNFRSF8, CDC50B, PRNP, SLC22A5, DYNC2I1, DRD1, MAP7D1, TRIM68,
STK39, A2M, KIF5B, CCDC28B, PXMP4, TMEM131L, CTTNBP2, WTIP, PTK6, FUCA2, OAT, GPATCH3, KRTAP9-1, UACA, FGF11, C5AR1, TMEM54, ITIH6, ICAM2, SSC5D, RHBDF1, MEIOC, ALOX12B, TSPAN8, HAPLN2,
EMC8, ANXA10, TMTC4, MEX3D, TMEM127, BEX5, BACE2, ZNF250, RAB3A, TPPP, IER3, IGFL2, ZNF763, KLHDC8B, DIABLO, FRMD6, FAM20C, NDRG4, ARRDC4, FOXK1, C11orf86, ICOSLG, SSX1, SLC7A8, ENTPD7,
CHMP4A, SLC67A1, FBXO31, AADACL2, PCDHGA12, TADA3, OPN1SW, CLEC5A, VSIG2, HDDC3, COQ8B, KLRC3, OBI1, ZNF556, ERI3, TTYH2, RAB3IL1, OPRPN, TRIM13, DOCK9, SETD1B, C20orf202, CCNG1, SLC18A1, ASPNAT,
FOXS1, CDCA3, DALRD3, ADH6, PHPT1, CCDC117, TRAPPC9, GCM1, PLAA, CACNA1E, PCDHB7, NANOS1, NWD1, ZC2HC1C, PLD4, AADACL4, MCAM, TRIM2, QSOX2, FERD3L, CLEC1B, TRAM1L1, CPTP, ADCYAP1, KRT222,
VCPKMT, NMNAT1, HSD17B8, TRIM47, AQP6, FNDC8, CABP2, PITPNM2, YJEFN3, TOX4, NCDN, NECTIN1, NTNG2, TAL1, TWIST2, PHF13, TFR2, MBNL1, TTLL4, PLSCR3, ZDHHC6, CCDC88C, GPER1, TRIML1, MOV10L1,
KDM4B, CBY1, FMO4, UCN2, ZCCHC14, FREM3, CATSPER1, ERF, CMTM4, EPX, CEP72, OPTN, SLFNL1, MUC5B, GAP43, SALL2, CACNG4, CDHR1, TEX36, F8, ZSCAN30, NR0B2, C7orf33, ESRRA, CD14,
CCDC182, SCLY, GUCA1B, NDST3, SCN2B, CRACDL, FAT1, PAIP2, ZNF428, SEC61A2, PDLIM7, NUDT16L1, CR2, PRSS37, SLC5A9, GIMAP1, GPR143, SLC1A1, ESAM, ABHD17C, ACSL4, SLCO1C1, TET3, CES4A, AIMP2,
SLC38A7, SMLR1, POGZ, PLSCR4, STX17, REXO4, ENKUR, FBN2, MGAT1, CGN, JAKMIP1, UQCR11, MEGF10, NR1I2, ABHD17B, IL18R1, RNF166, NLGN4X, PLPP2, EIF4A2, ERP29, AMIGO1, ATP7A, CORO1A, PDGFRB,
USH1G, LGALS9, MORN5, PADI1, MZF1, TNS1, DUSP7, TPD52L1, MYSM1, RPRML, SSX7, RAB39A, SLC29A2, TRIM28, SFN, STMN1, TSPAN4, GUCD1, CCNT1, GJB3, STRN3, CHST11, H3C7, CDYL2, FAM131C,
RBM7, CPQ, CDRT15L2, STX1B, ZNF23, G6PD, TSPAN5, ITK, NCKAP5L, DMRT1, PNMA3, AP1G1, PLEKHJ1, UBASH3B, MED15, DENND4A, TAS2R43, MPG, FCN1, C1orf122, GRPEL2, RASGRP1, SLC4A5, ARVCF, LRRC75B,
EPC1, SLC25A10, BTC, CFHR2, CDA, SYNJ2, DCC, ACHE, EPDR1, PDK2, CAPN6, GPD2, CTXN1, POU4F1, GRK4, BTN2A2, SHISA5, CRACR2A, ZPLD1, RABL2B, FLI1, USP3, TRIM8, TAAR1, SSBP4,
ANGPTL6, ZNRF3, POM121L12, BARHL1, SLC35G3, ESR2, ARHGAP21, ANKS1B, CALML5, TMED3, PLCG2, CD82, ACOT2, ARHGAP39, YTHDF1, PIK3IP1, PRSS21, SPMIP2, ABCA2, MYO5B, MPZL3, TRAPPC10, MTRFR, CNP, PCDHGA10,
DBX2, SPRY3, CILP2, FBXO10, TRIM42, ENG, UROS, CHAMP1, PGPEP1L, DNALI1, ZNF488, RGS10, SLC3A1, CYP4F11, TRIP6, PARP15, TALDO1, PIGZ, GIMAP7, HSF4, ARFGEF3, KDF1, GRIK2, KRTAP3-2, CACNA2D2,
CIMIP1, HOXA10, HGH1, NRXN3, LGMN, ZFP1, LRFN4, MIOS, PDGFA, ZNF345, SYTL5, SLC25A46, WIPF1, PLD6, TM4SF4, STUB1, TCERG1L, FBXO34, RAB37, FLT3, TREX1, PLA2G2A, VAMP2, FCRL1, FGF8,
FLRT1, ZNF837, DPEP1, GK2, TNFRSF10B, ADGRA2, NLRP4, COL6A1, CAPN2, CAPG, CYB5D2, CDK17, GNG2, OXLD1, RNASE1, PAOX, ELAVL3, BASP1, TMEM86A, IGFBP1, GJB5, CFAP141, SLC38A10, SUMO3, TERB2,
HID1, ST8SIA3, TAS2R31, RTP5, PCYT2, ICAM5, PPP1R3E, OLIG2, ADGRG3, GDPD2, ZNF524, ZNF628, CAPSL, STOX2, SLIT3, PRODH2, APOL1, ST14, CNTFR, IDI2, SKI, SASH1, VWA3B, GBA1, TPO,
MCCD1

Gene set: ROS50
Diffuse Large B-Cell Lymphoma, NOS cell line (Cancer Dependency Map)
Link: https://depmap.org/portal/cell_line/ACH-001639
